# taurine metabolic process

Organism: Homo sapiens
Source: Gene Ontology annotations
Aspect: biological process
Evidence codes: IDA direct assay; IEA electronic annotation; ISS sequence or structural similarity

The chemical reactions and pathways involving taurine (2-aminoethanesulfonic acid), a sulphur-containing amino acid derivative important in the metabolism of fats.

Genes annotated directly (5):
- STAT5A (signal transducer and activator of transcription 5A): acts upstream of positive effect, ISS
- GHR (growth hormone receptor): acts upstream of positive effect, ISS
- BAAT (bile acid-CoA:amino acid N-acyltransferase): involved in, IDA PMID:8034703
- PTER (phosphotriesterase related): involved in, IDA PMID:39112712; IEA
- STAT5B (signal transducer and activator of transcription 5B): acts upstream of positive effect, ISS

Further genes annotated to more specific terms (6):
ADO CSAD FMO3 FMO1 CDO1 FMO6P

Identifier: GO:0019530
Synonyms: taurine metabolism
Parent terms: is a alkanesulfonate metabolic process
Child terms with annotated genes: taurine biosynthetic process (6)
